GO term: proximal/distal pattern formation involved in nephron development
Species: Mus musculus
Database: Gene Ontology annotations
Description: The regionalization process in which specific areas of cell differentiation are determined along a proximal/distal axis of a nephron. The proximal/distal axis is defined by a line that runs from the center of the kidney (proximal end) outward (distal end).
Identifier: GO:0072047
Synonyms: proximal-distal pattern formation involved in nephron development; proximal/distal nephron patterning
Parent terms: is a proximal/distal pattern formation; part of nephron development
Child terms with annotated genes: specification of nephron tubule identity (5); proximal/distal pattern formation involved in metanephric nephron development (2)
Aspect: biological process
Evidence codes: IEP expression pattern

Genes annotated directly (1):
- Irx3 (Iroquois related homeobox 3): involved in, IEP PMID:17875669

Further genes annotated to more specific terms (4):
- Hes5 (hes family bHLH transcription factor 5)
- Irx1 (Iroquois homeobox 1)
- Irx2 (Iroquois homeobox 2)
- Osr1 (odd-skipped related transcription factor 1)
